Disease: Niemann-Pick disease type A
Species: Rattus norvegicus
Database: Rat Genome Database disease ontology annotations
Description: A Niemann-Pick disease characterized by onset in infancy and involvement of neurological tissues that has material basis in an autosomal recessive mutation of the SMPD1 gene on chromosome 11p15.4.
Identifier: DOID:0070111
Synonyms: acid sphingomyelinase deficiency, neurovisceral type; classical Niemann Pick disease; neuronal cholesterol lipidoses; neuronal cholesterol lipidosis; Niemann Pick's disease type A; Niemann Pick disease, acute neuronopathic form
Parent terms: is a Niemann-Pick disease
Child terms with annotated genes: Niemann-Pick Disease, Intermediate, Protracted Neurovisceral (1)
Evidence codes: ISO sequence orthology

Genes annotated directly (3):
- Smpd1 (sphingomyelin phosphodiesterase 1): ISO from CTD; ISO from OMIM; ISO from ClinVar PMID:10464620
- Npc1 (NPC intracellular cholesterol transporter 1): ISO from ClinVar PMID:10480349; ISO from ClinVar PMID:25741868
- Itpr1 (inositol 1,4,5-trisphosphate receptor, type 1): disease progression, ISO PMID:16277603
